Set: mkk36
Species: Homo sapiens
Database: Harmonizome dataset GeneRIF Biological Term Annotations
Set type: biological term
Association: gene-biological term associations from literature-supported statements describing functions of genes
Measurement: association by literature curation

Genes (8):
- MAP2K3 (mitogen-activated protein kinase kinase 3)
- RPS6KA5 (ribosomal protein S6 kinase A5)
- DNAH11 (dynein axonemal heavy chain 11)
- DCTN1 (dynactin subunit 1)
- MAPKAPK2 (MAPK activated protein kinase 2)
- MAP2K6 (mitogen-activated protein kinase kinase 6)
- MAPK14 (mitogen-activated protein kinase 14)
- MAPK1 (mitogen-activated protein kinase 1)
